Organism: Bos taurus
Source: Gene Ontology annotations
Aspect: molecular function
Evidence codes: IEA electronic annotation

Genes annotated directly (2):
- CSGALNACT1 (chondroitin sulfate N-acetylgalactosaminyltransferase 1): enables, IEA
- CSGALNACT2 (chondroitin sulfate N-acetylgalactosaminyltransferase 2): enables, IEA

GO term: glucuronylgalactosylproteoglycan 4-beta-N-acetylgalactosaminyltransferase activity
Catalysis of the reaction: D-glucuronyl-1,3-beta-D-galactosylproteoglycan + UDP-N-acetylgalactosamine = N-acetyl-D-galactosaminyl-1,4-beta-D-glucuronyl-1,3-beta-D-galactosylproteoglycan + UDP.
Identifier: GO:0047237
Synonyms: glucuronylgalactosylproteoglycan beta-1,4-N-acetylgalactosaminyltransferase activity; N-acetylgalactosaminyltransferase I activity
Parent terms: is a acetylgalactosaminyltransferase activity
